Organism: Homo sapiens
Source: Orphanet rare diseases and associated genes

Associated genes (4):
- DEPDC5 (DEP domain containing 5, GATOR1 subcomplex subunit): disease-causing germline mutation(s) (loss of function), PMID:23542697 PMID:23542701
- NPRL2 (NPR2 like, GATOR1 complex subunit): disease-causing germline mutation(s) (loss of function), PMID:26505888 PMID:27173016
- NPRL3 (NPR3 like, GATOR1 complex subunit): disease-causing germline mutation(s) (loss of function), PMID:26505888 PMID:27173016
- SCN3A (sodium voltage-gated channel alpha subunit 3): disease-causing germline mutation(s), PMID:29466837

Disease: Familial focal epilepsy with variable foci
Familial focal epilepsy with variable foci is a rare genetic epilepsy disorder characterized by autosomal dominant lesional and nonlesional focal epilepsy with variable penetrance. Focal seizures emanate from different cortical locations (temporal, frontal, centroparietal, parietal, parietaloccipital, occipital) in different family members, but for each individual a single focus remains constant throughout lifetime. Seizure type (tonic, tonic-clonic or hyperkinetic) and severity varies among family members and tends to decrease (but do not disappear) during adulthood. Many patients have an aura and show automatisms during diurnal seizures whereas others have nocturnal seizures. Most individuals are of normal intelligence but patients with intellectual disability, autistic spectrum disorder and obsessive-compulsive disorder have been described.
Identifier: ORPHA:98820
Parent terms: is a Variable age-onset epilepsy syndrome
